Ras guanyl-nucleotide exchange factor activity
Homo sapiens, miEAA, miRPathDB GO Molecular function mature

microRNAs (2):
hsa-miR-1263, hsa-miR-4436b-5p
